dendritic spine development (GO:0060996)
Mus musculus, miEAA, GO Annotations indirect mature

microRNAs (66):
mmu-miR-466f-3p, mmu-miR-26a-5p, mmu-miR-3064-5p, mmu-miR-148a-3p, mmu-miR-19b-3p, mmu-miR-1b-5p, mmu-miR-467g, mmu-miR-466d-3p, mmu-miR-146b-5p, mmu-miR-185-5p, mmu-miR-377-3p, mmu-miR-495-3p, mmu-miR-152-3p, mmu-miR-204-5p, mmu-miR-327, mmu-miR-452-3p, mmu-miR-344d-3p, mmu-miR-224-5p, mmu-miR-344e-3p, mmu-miR-3097-5p, mmu-miR-146a-5p, mmu-miR-342-3p, mmu-miR-706, mmu-miR-7b-5p, mmu-miR-15a-5p,
mmu-miR-669f-3p, mmu-miR-539-5p, mmu-let-7b-5p, mmu-miR-374b-5p, mmu-miR-410-3p, mmu-miR-466c-3p, mmu-miR-181a-5p, mmu-miR-223-3p, mmu-miR-466o-3p, mmu-miR-758-3p, mmu-miR-34b-5p, mmu-miR-466i-3p, mmu-miR-362-3p, mmu-miR-466p-3p, mmu-miR-466b-3p, mmu-miR-9-5p, mmu-miR-149-5p, mmu-miR-425-5p, mmu-miR-24-3p, mmu-miR-326-3p, mmu-miR-148b-3p, mmu-miR-541-5p, mmu-miR-124-3p, mmu-miR-466m-3p, mmu-miR-297b-3p,
mmu-miR-3065-5p, mmu-miR-340-5p, mmu-miR-882, mmu-miR-369-3p, mmu-miR-1192, mmu-miR-760-3p, mmu-miR-3473a, mmu-miR-136-5p, mmu-miR-330-5p, mmu-miR-466a-3p, mmu-miR-3085-3p, mmu-miR-466e-3p, mmu-miR-297a-5p, mmu-miR-1954, mmu-miR-467f, mmu-miR-329-3p
